Organism: Rattus norvegicus
Source: Rat Genome Database disease ontology annotations
Evidence codes: ISO sequence orthology

Genes annotated directly (2):
- Clcnkb (chloride voltage-gated channel Kb): ISO from ClinVar PMID:25741868
- Lrp5 (LDL receptor related protein 5): ISO from CTD; ISO from OMIM; ISO from ClinVar PMID:11719191

Disease: autosomal dominant osteopetrosis 1
An osteopetrosis characterized by autosomal dominant inheritance of generalized osteosclerosis that is most pronounced in the cranial vault, absence of increased fractures and has material basis in heterozygous mutation in the LRP5 gene on chromosome 11q13.
Identifier: DOID:0110937
Synonyms: autosomal dominant osteopetrosis type 1; autosomal dominant osteopetrosis, type I; OPTA1
Parent terms: is a autosomal dominant disease; is a osteopetrosis
